Gene group: MicroRNA MIR3670 family (MIR3670)
Species: Homo sapiens
Database: HGNC gene groups
Identifier: HGNC group 1872
Parent terms: subgroup of MicroRNAs (MIR)

Members (4):
MIR3670-1, MIR3670-2, MIR3670-3, MIR3670-4
